oxidoreductase activity, acting on paired donors, with incorporation or reduction of molecular oxygen, NAD(P)H as one donor, and incorporation of one atom of oxygen
Candidozyma auris, Gene Ontology annotations

Catalysis of an oxidation-reduction (redox) reaction in which hydrogen or electrons are transferred from NADH or NADPH and one other donor, and one atom of oxygen is incorporated into one donor.

Identifier: GO:0016709
Parent terms: is a monooxygenase activity; is a oxidoreductase activity, acting on paired donors, with incorporation or reduction of molecular oxygen
Child terms with annotated genes: N,N-dimethylaniline monooxygenase activity (4)
Aspect: molecular function
Evidence codes: IEA electronic annotation

Genes annotated directly (2):
- CJI97_001325: enables, IEA
- B9J08_001281: enables, IEA

Further genes annotated to more specific terms (4):
- B9J08_003709
- B9J08_005171
- CJI97_002202
- CJI97_005255
